Organism: Rattus norvegicus
Source: Alliance of Genome Resources disease annotations
Evidence codes: IEA electronic annotation

Associated genes (1):
- Alg2 (ALG2, alpha-1,3/1,6-mannosyltransferase): implicated via orthology, IEA based on ALG2 (Hsa)

Disease: congenital disorder of glycosylation Ii
A congenital disorder of glycosylation I that is characterized by iris coloboma, cataract, infantile spasms, developmental delay and abnormal coagulation factors and has material basis in compound heterozygous mutation in the ALG2 gene on chromosome 9q22.
Identifier: DOID:0080561
Synonyms: ALG2-CONGENITAL DISORDER OF GLYCOSYLATION; CDG1I; CDG Ii; CDGIi; congenital disorder of glycosylation 1i; congenital disorder of glycosylation type 1I
Parent terms: is a congenital disorder of glycosylation type I; is a autosomal recessive disease
